# PMC5220089 F4

Organism: Homo sapiens
Source: Enrichr library PFOCR Pathways 2023
Set type: genes read from a pathway figure of a published paper
Resource: https://pfocr.wikipathways.org/

Genes (10):
- ZNF675 (zinc finger protein 675)
- HCAR2 (hydroxycarboxylic acid receptor 2)
- DPEP1 (dipeptidase 1)
- PIK3R6 (phosphoinositide-3-kinase regulatory subunit 6)
- TNN (tenascin N)
- NMUR1 (neuromedin U receptor 1)
- TAOK2 (TAO kinase 2)
- SRC (SRC proto-oncogene, non-receptor tyrosine kinase)
- DAP (death associated protein)
- PTGS2 (prostaglandin-endoperoxide synthase 2)

Study: PMC5220089
